palmitoyltransferase complex
Xenopus tropicalis, Gene Ontology annotations

A protein complex with palmitoyltransferase activity.

Identifier: GO:0002178
Parent terms: is a transferase complex
Child terms with annotated genes: serine palmitoyltransferase complex (6)
Aspect: cellular component
Evidence codes: IBA biological aspect of ancestor

Genes annotated directly (2):
- golga7 (golgin A7): part of, IBA
- golga7b (golgin A7 family member B): part of, IBA

Further genes annotated to more specific terms (6):
- ormdl1 (ORMDL sphingolipid biosynthesis regulator 1)
- ormdl2 (ORMDL sphingolipid biosynthesis regulator 2)
- sptlc2 (serine palmitoyltransferase, long chain base subunit 2)
- sptlc3 (serine palmitoyltransferase, long chain base subunit 3)
- sptssa (serine palmitoyltransferase small subunit A)
- sptssb (serine palmitoyltransferase small subunit B)
